# positive regulation of programmed cell death

Organism: Xenopus laevis
Source: Gene Ontology annotations
Aspect: biological process
Evidence codes: IEA electronic annotation

Any process that activates or increases the frequency, rate or extent of programmed cell death, cell death resulting from activation of endogenous cellular processes.

Genes annotated directly (2):
- aifm1.L (apoptosis inducing factor, mitochondria associated 1 L homeolog): acts upstream of or within, IEA
- atm.L (ATM serine/threonine kinase L homeolog): acts upstream of or within, IEA

Further genes annotated to more specific terms (42):
htra2.S, XB22065716.L, fbxw7.S, phlda2.L, casp8.L, tnfaip8.S, foxo1.L, abl1.S, tnfsf10.S, bnip3l.L, phlda1.L, bnip3.L, rbm5.L, flcn.S, bnip3.S, tfap2b.L, bid.S, bid.L, plekhn1.S, rilpl1.L, melk.L, bax.L, rbm5.S, tnfrsf12a.L, bok.L,
casp2.L, btg1.S, diablo.L, tnfsf10l.L, tnfsf10.L, diablo.S, cdk5.L, casp10.S, bcl10.L, foxo3.L, bcl10.S, fbxw7.L, tnfrsf12a.S, bax.S, casp10.L, bok.S, plekhn1.L

Identifier: GO:0043068
Synonyms: up regulation of programmed cell death; up-regulation of programmed cell death; upregulation of programmed cell death
Parent terms: is a regulation of programmed cell death; is a positive regulation of cellular process
Regulates: positively regulates programmed cell death
Child terms with annotated genes: positive regulation of apoptotic process (42)
